Organism: Drosophila melanogaster
Source: Alliance of Genome Resources disease annotations
Evidence codes: IEA electronic annotation

Associated genes (1):
- CG5510 (uncharacterized protein): implicated via orthology, IEA based on LMAN2L (Hsa)

Disease: autosomal recessive intellectual developmental disorder 52
An autosomal recessive intellectual developmental disorder that has material basis in homozygous mutation in the LMAN2L gene on chromosome 2q11.
Identifier: DOID:0081215
Synonyms: intellectual disability, autosomal recessive 52; mental retardation, autosomal recessive 52; MRT52
Parent terms: is a autosomal recessive intellectual developmental disorder
